RAB9B
Homo sapiens, Enrichr library BioPlex 2017

Set type: proteins that physically interact with the named protein or belong to its complex
Resource: http://bioplex.hms.harvard.edu/

Genes (10):
ASPRV1, CHM, CHML, CPA4, HAL, PACC1, PHACTR4, POF1B, RABGGTA, RABGGTB
